Organism: Escherichia coli K-12
Source: Gene Ontology annotations
Aspect: molecular function
Evidence codes: IDA direct assay; IEA electronic annotation; IMP mutant phenotype

Genes annotated directly (5):
- acrR (DNA-binding transcriptional repressor AcrR): enables, IDA PMID:17644067
- dinJ (antitoxin/DNA-binding transcriptional repressor DinJ): enables, IDA PMID:17263853; IEA
- fhuA (ferrichrome outer membrane transporter/phage receptor): enables, IMP PMID:4584483
- kefC (K(+) : H(+) antiporter KefC): enables, IDA PMID:21041667; IEA
- yefM (YefM antitoxin of the YoeB-YefM toxin-antitoxin pair and DNA binding transcriptional repressor): enables, IDA PMID:15980067

GO term: toxic substance binding
Binding to a toxic substance, a poisonous substance that causes damage to biological systems.
Identifier: GO:0015643
Parent terms: is a binding
